# prostate epithelium

Organism: Mus musculus
Source: Alliance of Genome Resources curated wild-type expression
Aspect: anatomical structure

Genes expressed here (106):
- Ackr4 (atypical chemokine receptor 4): (TS28, knock-in reporter)
- Actg2 (actin, gamma 2, smooth muscle, enteric): (TS25, RNA in situ)
- Adgrb2 (adhesion G protein-coupled receptor B2): (TS28, knock-in reporter)
- Adipor2 (adiponectin receptor 2): (TS28, knock-in reporter)
- Aicda (activation-induced cytidine deaminase): (TS25, RNA in situ) PMID:23920106
- Apobec2 (apolipoprotein B mRNA editing enzyme, catalytic polypeptide 2): (TS25, RNA in situ) PMID:23920106; (TS28, RNA in situ) PMID:23920106
- Apobec3 (apolipoprotein B mRNA editing enzyme, catalytic polypeptide 3): (TS25, RNA in situ) PMID:23920106
- Atp8a1 (ATPase phospholipid transporting 8A1): (TS28, knock-in reporter)
- Axin2 (axin 2): (TS28, RNA in situ) PMID:21936019; (TS28, RNA in situ); 2 more
- Baz2a (bromodomain adjacent to zinc finger domain, 2A): (TS25, RNA in situ); (TS25, RNA in situ) PMID:21905163
- Bmi1 (Bmi1 proto-oncogene, polycomb ring finger): (TS25, RNA in situ); (TS25, RNA in situ) PMID:21905163
- Bmp2 (bone morphogenetic protein 2): (TS25, RNA in situ)
- Brd2 (bromodomain containing 2): (TS28, RNA in situ) PMID:9811568
- Cd24a (CD24a antigen): (TS28, RNA in situ); (TS25, RNA in situ) PMID:21905163; 1 more
- Cd44 (CD44 antigen): (TS25, RNA in situ)
- Cdh1 (cadherin 1): (TS26, immunohistochemistry) PMID:25261715; (TS26, immunohistochemistry) PMID:30659795; 2 more
- Celsr2 (cadherin, EGF LAG seven-pass G-type receptor 2): (TS28, knock-in reporter)
- Chd2 (chromodomain helicase DNA binding protein 2): (TS28, RNA in situ) PMID:23920106; (TS25, RNA in situ) PMID:23920106
- Ctnnb1 (catenin beta 1): (TS25, immunohistochemistry) PMID:21936019
- Dnmt1 (DNA methyltransferase 1): (TS27, RNA in situ); (TS26, RNA in situ); 6 more
- Dnmt3a (DNA methyltransferase 3A): (TS25, RNA in situ) PMID:23920106; (TS25, RNA in situ) PMID:21905163; 5 more
- Dnmt3b (DNA methyltransferase 3B): (TS26, RNA in situ); (TS28, RNA in situ) PMID:23920106; 3 more
- Eaf2 (ELL associated factor 2): (TS25, RNA in situ); (TS25, RNA in situ) PMID:21905163
- Edar (ectodysplasin-A receptor): (TS28, RNA in situ) PMID:22898663; (TS26, RNA in situ); 2 more
- Elf3 (E74-like factor 3): (TS25, RNA in situ) PMID:21905163; (TS25, RNA in situ)
- Esrra (estrogen related receptor, alpha): (TS28, knock-in reporter)
- Fgf9 (fibroblast growth factor 9): (TS25, RNA in situ) PMID:21905163; (TS25, RNA in situ)
- Fzd1 (frizzled class receptor 1): (TS28, knock-in reporter)
- Fzd10 (frizzled class receptor 10): (TS28, knock-in reporter)
- Fzd6 (frizzled class receptor 6): (TS28, knock-in reporter)
- Fzd7 (frizzled class receptor 7): (TS25, RNA in situ)
- Grhl2 (grainyhead like transcription factor 2): (TS25, RNA in situ) PMID:21905163; (TS25, RNA in situ)
- Gsk3b (glycogen synthase kinase 3 beta): (TS28, knock-in reporter)
- Hdac2 (histone deacetylase 2): (TS25, RNA in situ) PMID:26283270
- Hdac3 (histone deacetylase 3): (TS25, RNA in situ) PMID:26283270
- Hs6st1 (heparan sulfate 6-O-sulfotransferase 1): (TS27, RNA in situ) PMID:23074159; (TS25, RNA in situ) PMID:23074159; 1 more
- Hs6st2 (heparan sulfate 6-O-sulfotransferase 2): (TS25, RNA in situ) PMID:23074159
- Igfbp6 (insulin-like growth factor binding protein 6): (TS27, immunohistochemistry) PMID:15906375
- Ilf3 (interleukin enhancer binding factor 3): (TS25, RNA in situ); (TS25, RNA in situ) PMID:21905163
- Itga3 (integrin alpha 3): (TS25, RNA in situ); (TS25, RNA in situ) PMID:21905163
- Itga6 (integrin alpha 6): (TS25, RNA in situ); (TS25, RNA in situ) PMID:21905163; 1 more
- Itln1 (intelectin 1 (galactofuranose binding)): (TS28, immunohistochemistry) PMID:15222482
- Kdm1a (lysine (K)-specific demethylase 1A): (TS27, RNA in situ); (TS28, RNA in situ); 4 more
- Kremen1 (kringle containing transmembrane protein 1): (TS25, RNA in situ) PMID:21905163; (TS25, RNA in situ)
- Krt14 (keratin 14): (TS28, immunohistochemistry) PMID:15922574; (TS25, RNA in situ); 1 more
- Krt20 (keratin 20): (TS25, RNA in situ) PMID:21905163; (TS25, RNA in situ)
- Krt5 (keratin 5): (TS24, immunohistochemistry) PMID:28400434; (TS28, immunohistochemistry) PMID:28400434; 1 more
- Krt7 (keratin 7): (TS25, RNA in situ); (TS25, RNA in situ) PMID:21905163
- Krt8 (keratin 8): (TS24, immunohistochemistry) PMID:28400434; (TS27, immunohistochemistry) PMID:28400434; 1 more
- Lef1 (lymphoid enhancer binding factor 1): (TS25, RNA in situ) PMID:21936019; (TS25, RNA in situ); 3 more
- Lmbr1l (limb region 1 like): (TS28, knock-in reporter)
- Lrp5 (low density lipoprotein receptor-related protein 5): (TS28, RNA in situ); (TS25, RNA in situ) PMID:21905163; 1 more
- Lrp6 (low density lipoprotein receptor-related protein 6): (TS25, RNA in situ) PMID:21905163
- Mapkapk2 (MAP kinase-activated protein kinase 2): (TS28, knock-in reporter)
- Mbd2 (methyl-CpG binding domain protein 2): (TS25, RNA in situ) PMID:23920106; (TS25, RNA in situ); 3 more
- Mbd4 (methyl-CpG binding domain protein 4): (TS25, RNA in situ) PMID:23920106
- Mif (macrophage migration inhibitory factor (glycosylation-inhibiting factor)): (TS25, RNA in situ); (TS25, RNA in situ) PMID:21905163
- Mki67 (antigen identified by monoclonal antibody Ki 67): (TS28, immunohistochemistry) PMID:18371946
- Mlh1 (mutL homolog 1): (TS28, RNA in situ) PMID:23920106; (TS25, RNA in situ) PMID:23920106
- Msh2 (mutS homolog 2): (TS28, RNA in situ) PMID:23920106; (TS25, RNA in situ) PMID:23920106
- Ncoa4 (nuclear receptor coactivator 4): (TS28, immunohistochemistry) PMID:20354146
- Nkx3-1 (NK3 homeobox 1): (TS27, RNA in situ); (TS25, knock-in reporter) PMID:23813564; 12 more
- Pcdh1 (protocadherin 1): (TS28, RNA in situ) PMID:18729229
- Pelo (pelota mRNA surveillance and ribosome rescue factor): (TS25, RNA in situ) PMID:21905163; (TS25, RNA in situ)
- Pms2 (PMS1 homolog2, mismatch repair system component): (TS25, RNA in situ) PMID:23920106; (TS28, RNA in situ) PMID:23920106
- Ppm1f (protein phosphatase 1F (PP2C domain containing)): (TS28, knock-in reporter)
- Ppm1g (protein phosphatase 1G (formerly 2C), magnesium-dependent, gamma isoform): (TS28, knock-in reporter)
- Psca (prostate stem cell antigen): (TS28, RNA in situ) PMID:11238029
- Ptk2 (PTK2 protein tyrosine kinase 2): (TS25, RNA in situ) PMID:21905163; (TS25, RNA in situ)
- Rac1 (Rac family small GTPase 1): (TS25, RNA in situ) PMID:21905163; (TS25, RNA in situ)
- Rgs2 (regulator of G-protein signaling 2): (TS28, knock-in reporter)
- Rnf187 (ring finger protein 187): (TS25, RNA in situ) PMID:21905163; (TS25, RNA in situ)
- Ror1 (receptor tyrosine kinase-like orphan receptor 1): (TS25, RNA in situ) PMID:21905163; (TS25, RNA in situ)
- Ror2 (receptor tyrosine kinase-like orphan receptor 2): (TS25, RNA in situ) PMID:21905163; (TS25, RNA in situ)
- Rspo1 (R-spondin 1): (TS28, RNA in situ)
- Rspo4 (R-spondin 4): (TS28, RNA in situ)
- Sema3c (sema domain, immunoglobulin domain (Ig), short basic domain, secreted, (semaphorin) 3C): (TS25, RNA in situ) PMID:21905163
- Slc18a1 (solute carrier family 18 (vesicular monoamine), member 1): (TS28, knock-in reporter)
- Slc7a8 (solute carrier family 7 (cationic amino acid transporter, y+ system), member 8): (TS28, knock-in reporter)
- Smug1 (single-strand selective monofunctional uracil DNA glycosylase): (TS28, RNA in situ) PMID:23920106; (TS25, RNA in situ) PMID:23920106
- Snai3 (snail family zinc finger 3): (TS25, RNA in situ); (TS25, RNA in situ) PMID:21905163
- Sstr1 (somatostatin receptor 1): (TS28, knock-in reporter)
- Stk16 (serine/threonine kinase 16): (TS28, RNA in situ) PMID:9817935
- Sulf1 (sulfatase 1): (TS27, RNA in situ) PMID:23074159; (TS26, RNA in situ) PMID:23074159
- Tdg (thymine DNA glycosylase): (TS25, RNA in situ) PMID:23920106; (TS28, RNA in situ) PMID:23920106
- Tet1 (tet methylcytosine dioxygenase 1): (TS28, RNA in situ) PMID:23920106
- Tet3 (tet methylcytosine dioxygenase 3): (TS28, RNA in situ) PMID:23920106; (TS25, RNA in situ) PMID:23920106
- Tgfbr1 (transforming growth factor, beta receptor I): (TS28, knock-in reporter)
- Tmprss13 (transmembrane protease, serine 13): (TS28, knock-in reporter)
- Tmprss2 (transmembrane protease, serine 2): (TS25, RNA in situ); (TS28, RNA in situ) PMID:11169526
- Trp63 (transformation related protein 63): (TS28, immunohistochemistry) PMID:15922574; (TS28, immunohistochemistry) PMID:24503032; 1 more
- Tubg1 (tubulin, gamma 1): (TS26, immunohistochemistry) PMID:30659795
- Tubg2 (tubulin, gamma 2): (TS26, immunohistochemistry) PMID:30659795
- Txnl1 (thioredoxin-like 1): (TS28, RNA in situ) PMID:16438969
- Ung (uracil DNA glycosylase): (TS25, RNA in situ) PMID:23920106
- Wdr77 (WD repeat domain 77): (TS25, RNA in situ); (TS25, RNA in situ) PMID:21905163
- Wif1 (Wnt inhibitory factor 1): (TS28, RNA in situ) PMID:23087175; (TS28, RNA in situ); 4 more
- Wnt10a (WNT family member 10A): (TS28, RNA in situ); (TS25, RNA in situ)
- Wnt10b (WNT family member 10B): (TS25, RNA in situ) PMID:21905163; (TS25, RNA in situ); 4 more
- Wnt16 (WNT family member 16): (TS28, RNA in situ)
- Wnt3a (WNT family member 3A): (TS28, RNA in situ); (TS28, RNA in situ) PMID:21936019; 1 more
- Wnt4 (WNT family member 4): (TS28, RNA in situ); (TS25, RNA in situ)
- Wnt5b (WNT family member 5B): (TS25, RNA in situ); (TS25, RNA in situ) PMID:21936019
- Wnt6 (WNT family member 6): (TS25, RNA in situ) PMID:21936019; (TS25, RNA in situ); 2 more
- Wnt7b (WNT family member 7B): (TS25, RNA in situ); (TS25, RNA in situ) PMID:21936019; 2 more
- Wnt8a (WNT family member 8A): (TS28, RNA in situ) PMID:21936019

Further genes annotated to more specific terms (6):
Notch1 Ar Tspo Lmo4 Sprr1a Foxa1

Identifier: EMAPA:35711
Parent terms: is a male reproductive system epithelium; is a male lower urogenital tract epithelium; part of prostate gland; part of prostate bud
Child terms with annotated genes: anterior prostatic epithelium (25); dorsal prostatic epithelium (24); lateral prostatic epithelium (8); ventral prostatic epithelium (28)
